Organism: Schizosaccharomyces pombe
Source: PomBase single-locus phenotype annotations

Genes whose perturbation gives this phenotype (7):
- sim4 (kinetochore protein sim4): sim4-193 (unknown, Not assayed or wild type, microscopy) PMID:19217404
- mis19 (protein Mis19): mis19-1 (amino_acid_mutation, Not assayed or wild type, microscopy) PMID:15369671
- cnp1 (centromere-specific histone H3 CENP-A): cnp1-D5 (partial_amino_acid_deletion, Not assayed or wild type, microscopy) PMID:18077559
- mis16 (histone H4 chaperone, CENP-A recruiting complex CENP-A chaperone Mis16): mis16-53 (unknown, Not assayed or wild type, microscopy) PMID:19217404
- mis6 (centromere connector protein mis6): mis6-302 (amino_acid_mutation, Not assayed or wild type, microscopy) PMID:19217404; mis6-302 (amino_acid_mutation, Not assayed or wild type, microscopy) PMID:29899117
- scm3 (CENP-A histone chaperone Scm3): scm3-CT-4A (amino_acid_deletion_and_mutation, Ectopic, Chromatin immunoprecipitation experiment) PMID:38084929; scm3-deltaCYS (partial_amino_acid_deletion, Ectopic, Chromatin immunoprecipitation experiment) PMID:38084929; scm3-4A (amino_acid_mutation, Ectopic, Chromatin immunoprecipitation experiment) PMID:38084929; 1 more
- mis18 (kinetochore protein Mis18): mis18-262 (amino_acid_mutation, Not assayed or wild type, microscopy) PMID:19217404

Phenotype: abolished protein localization to centromere central core during vegetative growth
A cell phenotype observed in the vegetative growth phase of the life cycle in which the localization of a protein to chromatin at the central core of the centromeric regions is abolished.
Identifier: FYPO:0003786
Synonyms: abolished protein localisation to chromatin at centromere central core during vegetative growth; abolished protein localization to chromatin at centromere central core during vegetative growth; protein localization to centromere central core abolished during vegetative growth; protein localization to chromatin at centromere central core abolished during vegetative growth
Parent terms: is a abolished protein localization to centromeric chromatin during vegetative growth
